Organism: Caenorhabditis elegans
Source: Alliance of Genome Resources disease annotations
Evidence codes: IEA electronic annotation

Associated genes (5):
- gar-3 (Muscarinic acetylcholine receptor gar-3): implicated via orthology, IEA based on CHRM2 (Hsa)
- hsp-110 (Heat shock protein 110): implicated via orthology, IEA based on HSPA4 (Hsa)
- ifa-1 (Intermediate filament protein A;Intermediate filament protein ifa-1): marker via orthology, IEA based on Vim (Rno)
- ifa-3 (Intermediate filament protein ifa-3): marker via orthology, IEA based on Vim (Rno)
- mboa-1 (O-acyltransferase): implicated via orthology, IEA based on SOAT1 (Hsa)

Disease: Chagas disease
A trypanosomiasis that is a tropical parasitic disease caused by the flagellate protozoan Trypanosoma cruzi, which is transmitted to humans and other mammals by an insect vector, the blood-sucking assassin bugs of the subfamily Triatominae (family Reduviidae), most commonly species belonging to the Triatoma, Rhodnius, and Panstrongylus genera. The symptoms include fever, fatigue, body aches, headache, rash, loss of appetite, diarrhea, vomiting, swelling of the eyelids and myocarditis.
Identifier: DOID:12140
Synonyms: American trypanosomiasis; Chagas' disease with digestive system involvement; Chagas' disease with nervous system involvement; Chagas' disease with other organ involvement; South American trypanosomiasis
Parent terms: is a trypanosomiasis
